Organism: Homo sapiens
Source: Rat Genome Database disease ontology annotations
Evidence codes: IAGP association of genotype and phenotype; IEP expression pattern; ISS sequence or structural similarity

Genes annotated directly (4):
- GPER1 (G protein-coupled estrogen receptor 1): severity, IEP PMID:27512921
- HTR1B (5-hydroxytryptamine receptor 1B): sexual dimorphism, IAGP PMID:28923721
- SLC6A4 (solute carrier family 6 member 4): treatment, IAGP PMID:22907732
- ZNF462 (zinc finger protein 462): ISS from MouseDO

Disease: generalized anxiety disorder
An anxiety disorder that is characterized by long-lasting anxiety that is not focused on any one object or situation.
Identifier: DOID:14320
Parent terms: is a anxiety disorder
